negative regulation of Schwann cell migration (GO:1900148)
Homo sapiens, miEAA, GO Annotations indirect mature

microRNAs (72):
hsa-miR-93-5p, hsa-miR-34b-5p, hsa-miR-5196-5p, hsa-miR-8089, hsa-miR-1-3p, hsa-miR-659-3p, hsa-miR-625-5p, hsa-miR-3929, hsa-miR-9500, hsa-miR-6768-3p, hsa-miR-7161-3p, hsa-miR-9-5p, hsa-miR-1827, hsa-miR-6794-5p, hsa-miR-5002-5p, hsa-miR-1288-5p, hsa-miR-6776-5p, hsa-miR-5195-5p, hsa-miR-6873-5p, hsa-miR-5197-3p, hsa-miR-4450, hsa-miR-6857-5p, hsa-miR-221-3p, hsa-miR-4747-5p, hsa-miR-20a-5p,
hsa-miR-4709-3p, hsa-miR-3612, hsa-miR-4716-3p, hsa-miR-3919, hsa-miR-133a-3p, hsa-miR-6077, hsa-miR-3173-3p, hsa-miR-6852-5p, hsa-miR-101-3p, hsa-miR-4330, hsa-miR-3684, hsa-miR-4667-5p, hsa-miR-6736-5p, hsa-miR-6780b-5p, hsa-miR-5100, hsa-miR-3179, hsa-miR-5191, hsa-miR-3202, hsa-miR-4504, hsa-miR-124-3p, hsa-miR-650, hsa-miR-29b-2-5p, hsa-miR-1262, hsa-miR-651-3p, hsa-miR-299-5p,
hsa-miR-219b-3p, hsa-miR-4271, hsa-miR-4725-3p, hsa-miR-765, hsa-miR-613, hsa-miR-2682-5p, hsa-miR-4701-3p, hsa-miR-222-3p, hsa-miR-1257, hsa-miR-7851-3p, hsa-miR-6891-5p, hsa-miR-548an, hsa-miR-4695-5p, hsa-miR-449c-5p, hsa-miR-1253, hsa-miR-8066, hsa-miR-206, hsa-miR-4484, hsa-miR-4700-5p, hsa-miR-4478, hsa-miR-5571-5p, hsa-miR-219a-2-3p
